Organism: Mus musculus
Source: Gene Ontology annotations
Aspect: biological process
Evidence codes: IEA electronic annotation; ISO sequence orthology

Genes annotated directly (2):
- C3 (complement component 3): involved in, ISO
- Cfp (complement factor properdin): involved in, IEA; ISO

GO term: positive regulation of complement activation, alternative pathway
Any process that activates or increases the frequency, rate or extent of complement activation by the alternative pathway.
Identifier: GO:0045958
Synonyms: positive regulation of complement cascade, alternative pathway; up regulation of complement activation, alternative pathway; up-regulation of complement activation, alternative pathway; upregulation of complement activation, alternative pathway
Parent terms: is a regulation of complement activation, alternative pathway; is a positive regulation of innate immune response; is a positive regulation of complement activation
Regulates: positively regulates complement activation, alternative pathway
